# serine transport

Organism: Escherichia coli K-12
Source: Gene Ontology annotations
Aspect: biological process
Evidence codes: IBA biological aspect of ancestor; IDA direct assay; IEA electronic annotation

The directed movement of L-serine, 2-amino-3-hydroxypropanoic acid, into, out of or within a cell, or between cells, by means of some agent such as a transporter or pore.

Genes annotated directly (2):
- tdcC (threonine/serine:H(+) symporter TdcC): involved in, IEA
- sstT (serine/threonine:Na(+) symporter): acts upstream of or within, IDA PMID:12097162 | involved in, IEA; IBA

Further genes annotated to more specific terms (4):
cycA, thrP, sdaC, dsdX

Identifier: GO:0032329
Parent terms: is a neutral amino acid transport; is a carboxylic acid transport; is a nitrogen compound transport
Child terms with annotated genes: L-serine transport (4); D-serine transmembrane transport (2)
